Organism: Canis lupus familiaris
Source: Gene Ontology annotations
Aspect: biological process
Evidence codes: IEA electronic annotation

Genes annotated directly (2):
- PORCN (porcupine O-acyltransferase): involved in, IEA
- WLS: involved in, IEA

GO term: Wnt protein secretion
The controlled release of a Wnt protein from a cell.
Identifier: GO:0061355
Parent terms: is a protein secretion; is a signal release
